Organism: Homo sapiens
Source: Harmonizome dataset HMDB Metabolites of Enzymes
Set type: metabolite
Association: protein-metabolite associations by manual literature curation
Measurement: association by literature curation

Genes (120):
- PLPP2 (phospholipid phosphatase 2)
- ARHGEF28 (Rho guanine nucleotide exchange factor 28)
- VAV3 (vav guanine nucleotide exchange factor 3)
- GMIP (GEM interacting protein)
- PLCH2 (phospholipase C eta 2)
- SGMS1 (sphingomyelin synthase 1)
- RAF1 (Raf-1 proto-oncogene, serine/threonine kinase)
- AGK (acylglycerol kinase)
- PLCD1 (phospholipase C delta 1)
- PLCE1 (phospholipase C epsilon 1)
- ARHGAP45 (Rho GTPase activating protein 45)
- CDC42BPA (CDC42 binding protein kinase alpha)
- ARHGAP29 (Rho GTPase activating protein 29)
- RASGRP3 (RAS guanyl releasing protein 3)
- PRKD3 (protein kinase D3)
- DAGLB (diacylglycerol lipase beta)
- PGS1 (phosphatidylglycerophosphate synthase 1)
- RASGRP1 (RAS guanyl releasing protein 1)
- DGKB (diacylglycerol kinase beta)
- PCYT1A (phosphate cytidylyltransferase 1A, choline)
- DGKQ (diacylglycerol kinase theta)
- DGKH (diacylglycerol kinase eta)
- PRKCQ (protein kinase C theta)
- LPL (lipoprotein lipase)
- MOGAT2 (monoacylglycerol O-acyltransferase 2)
- PLCB4 (phospholipase C beta 4)
- PLCB1 (phospholipase C beta 1)
- DAGLA (diacylglycerol lipase alpha)
- PRKCI (protein kinase C iota)
- PNLIPRP1 (pancreatic lipase related protein 1)
- RASSF5 (Ras association domain family member 5)
- PLCG1 (phospholipase C gamma 1)
- PDZD8 (PDZ domain containing 8)
- VAV2 (vav guanine nucleotide exchange factor 2)
- SGMS2 (sphingomyelin synthase 2)
- DGAT2L6 (diacylglycerol O-acyltransferase 2 like 6)
- PRKCB (protein kinase C beta)
- PRKCG (protein kinase C gamma)
- CHN2 (chimerin 2)
- DGKD (diacylglycerol kinase delta)
- PLEKHM3 (pleckstrin homology domain containing M3)
- DGKG (diacylglycerol kinase gamma)
- CHPT1 (choline phosphotransferase 1)
- MOGAT3 (monoacylglycerol O-acyltransferase 3)
- PLCD3 (phospholipase C delta 3)
- PRKCA (protein kinase C alpha)
- PNPLA2 (patatin like domain 2, triacylglycerol lipase)
- PRKCE (protein kinase C epsilon)
- PNPLA4 (patatin like domain 4, phospholipase and triacylglycerol lipase)
- LIPF (lipase F, gastric type)
- STAC (SH3 and cysteine rich domain)
- LIPC (lipase C, hepatic type)
- BRAF (B-Raf proto-oncogene, serine/threonine kinase)
- VAV1 (vav guanine nucleotide exchange factor 1)
- MYO9B (myosin IXB)
- RASGRP4 (RAS guanyl releasing protein 4)
- AWAT2 (acyl-CoA wax alcohol acyltransferase 2)
- PRKCD (protein kinase C delta)
- UNC13C (unc-13 homolog C)
- DGAT1 (diacylglycerol O-acyltransferase 1)
- ROCK1 (Rho associated coiled-coil containing protein kinase 1)
- CDS2 (CDP-diacylglycerol synthase 2)
- PRKD1 (protein kinase D1)
- PLCH1 (phospholipase C eta 1)
- PLPP3 (phospholipid phosphatase 3)
- DGKK (diacylglycerol kinase kappa)
- PITPNM1 (phosphatidylinositol transfer protein membrane associated 1)
- RACGAP1 (Rac GTPase activating protein 1)
- CDC42BPB (CDC42 binding protein kinase beta)
- PLCB2 (phospholipase C beta 2)
- UNC13A (unc-13 homolog A)
- PLEKHM1P1 (pleckstrin homology and RUN domain containing M1 pseudogene 1)
- TRPC3 (transient receptor potential cation channel subfamily C member 3)
- CDC42BPG (CDC42 binding protein kinase gamma)
- PNLIPRP2 (pancreatic lipase related protein 2 (gene/pseudogene))
- PLCD4 (phospholipase C delta 4)
- TRPC7 (transient receptor potential cation channel subfamily C member 7)
- KSR1 (kinase suppressor of ras 1)
- PLEKHM1 (pleckstrin homology and RUN domain containing M1)
- KSR2 (kinase suppressor of ras 2)
- PLCG2 (phospholipase C gamma 2)
- DGAT2 (diacylglycerol O-acyltransferase 2)
- PRKD2 (protein kinase D2)
- PRKCH (protein kinase C eta)
- PRKCZ (protein kinase C zeta)
- DGKA (diacylglycerol kinase alpha)
- PNLIPRP3 (pancreatic lipase related protein 3)
- CDIPT (CDP-diacylglycerol--inositol 3-phosphatidyltransferase)
- CDS1 (CDP-diacylglycerol synthase 1)
- ARAF (A-Raf proto-oncogene, serine/threonine kinase)
- MOGAT1 (monoacylglycerol O-acyltransferase 1)
- STAC3 (SH3 and cysteine rich domain 3)
- DEF8 (differentially expressed in FDCP 8 homolog)
- SNTG1 (syntrophin gamma 1)
- PLCB3 (phospholipase C beta 3)
- PNLIP (pancreatic lipase)
- CEL (carboxyl ester lipase)
- UNC13B (unc-13 homolog B)
- AWAT1 (acyl-CoA wax alcohol acyltransferase 1)
- ARHGEF2 (Rho/Rac guanine nucleotide exchange factor 2)
- CIT (citron rho-interacting serine/threonine kinase)
- PNPLA3 (patatin like domain 3, 1-acylglycerol-3-phosphate O-acyltransferase)
- CHN1 (chimerin 1)
- GAL3ST1 (galactose-3-O-sulfotransferase 1)
- TNS2 (tensin 2)
- ROCK2 (Rho associated coiled-coil containing protein kinase 2)
- RAPGEF2 (Rap guanine nucleotide exchange factor 2)
- PLPP1 (phospholipid phosphatase 1)
- RASGRP2 (RAS guanyl releasing protein 2)
- PLCZ1 (phospholipase C zeta 1)
- DGKZ (diacylglycerol kinase zeta)
- LIPE (lipase E, hormone sensitive type)
- STAC2 (SH3 and cysteine rich domain 2)
- AKAP13 (A-kinase anchoring protein 13)
- DGKE (diacylglycerol kinase epsilon)
- RASSF1 (Ras association domain family member 1)
- TRPC6 (transient receptor potential cation channel subfamily C member 6)
- DGKI (diacylglycerol kinase iota)
- MYO9A (myosin IXA)
- LIPG (lipase G, endothelial type)

Gene set: DG(20:2(11Z,14Z)/22:6(4Z,7Z,10Z,13Z,16Z,19Z)/0:0)
Link: http://www.hmdb.ca/metabolites/HMDB07440
